Gene set: Complement Cascade Activation by Pentraxins
Species: Homo sapiens
Database: Enrichr library Elsevier Pathway Collection
Set type: genes taking part in a curated pathway
Resource: http://www.transgene.ru/disease-pathways/

Genes (18):
SNRPN CFH C1S APCS MASP1 C2 MBL2 FCGR3A PTX3 C9 SNRNP70 CRP C4B APP C1QA C5 C4BPA C3
